SP7 (Sp7 transcription factor)
Homo sapiens, ChEA3 tissue library, skin

Content: genes co-expressed with the factor in samples of this tissue

Co-expressed genes (300):
TEX101, RP11-126O22.8, ZFAT, MTCO1P55, GLYATL3, MCF2L, SLC7A15P, RP4-680D5.4, MTND1P29, CYP2G2P, RP11-60C6.6, DBIP2, SPATA31B1P, RP13-726E6.2, ABCB5, DUX4L32, CRACD, IGLCOR22-1, RPSAP65, CTXN2, OR51A9P, AC005722.4, DUX4L17, SIGLEC21P, RP11-118M12.2,
RP11-495P10.4, CLUHP8, RP11-109E12.4, SNAPC5P1, IGHVIII-20-2, HLA-S, RP11-955H22.4, ADAM24P, RP11-640A1.4, CCDC154, CTD-3145H4.1, AP000567.27, CTD-2027G2.1, DUX4L33, RP11-505P4.5, AC005178.1, CHMP1AP1, MTND1P5, MTND5P4, TEKTL1, OR4A2P, DEFB113, RP11-503I22.2, RP11-44N17.2, RP11-776A13.2,
RP11-539D10.2, RESP18, RP11-690C23.5, FTH1P27, OR2B8, OR52I1, ADIG, OR5AC4P, GUCY2GP, AC103564.6, HMGB3P13, ZNF705CP, SERPINA2, U91328.2, OR5AC1, OR4H12P, SLC6A18, RP11-179D22.1, SLC9B1P4, RP11-536C10.19, TM4SF5, SPATA31D2P, FAM27E2, RBMXL2, RP11-242C24.3,
CEACAM16, IQCE, UROC1, VN1R5, WIZP1, FSCB, CICP18, OR2T2, ENO1P2, CICP19, CROCC, TRAK2, CICP16, PTCHD3P2, CTD-2501O3.2, FIGLA, CYP2G1P, OR8A1, ELOA3P, RP11-698E18.1, CYP11B1, RP11-341G5.2, SNX18P24, OR51C4P, FAM90A8,
RP11-77B22.1, POLR3KP2, RBPJL, ACTL7B, ALLC, RASSF3, RP11-241F15.5, CFAP61, NDUFA5P10, RP11-395I6.1, OR10AD1, RP11-22B23.1, EIF4BP4, FAM166AP4, OR2B7P, RP11-781M16.1, GPR45, BSNDP3, RP13-395E19.4, NAV2, RP11-693I21.1, RP11-374M1.11, LHB, RP11-701B6.1, HAPLN2,
GNAT3, CTD-2258A20.3, TARDBPP1, CLCP1, RPS7P2, MYO9B, OR5AK1P, NPM2, C20orf202, RP11-23J9.3, RP11-719L21.1, RP11-74K11.1, DUX4L19, CPA1, RP11-757O6.4, OR7E87P, RP11-182E14.1, RARRES2P11, GPR31, CH507-254M2.5, RP11-25D10.2, OR6C68, AC092568.1, BTNL3, CTD-3105H18.16,
TBXT, RPS6KA2, RP11-598D12.4, SPATA31D3, GAB4, RP11-613H2.1, CORO7-PAM16, SLC22A24, DMRTC1B, KRT8P42, RP11-548K12.7, EZHIP, THAP12P8, FAM177A1P1, GHSR, MTND5P8, CLUHP10, PHB1P2, TRPM1, IL27, RP11-497H16.5, EBAG9P1, LMX1A, OR7E108P, KCNH4,
RP11-807E13.3, DUX4L47, RAB28P1, HLA-DRB2, FAM30C, RP11-15H20.2, OCA2, RP11-84A14.6, GAD2, CR848007.5, RPS3AP35, TPCN2, RP11-109L13.5, GSTA7P, PHACTR1, AC010141.4, TSEN15P3, RP4-810F7.1, DEFB106A, RP1-127L4.10, RP5-1147A1.1, ELOCP30, HMGB3P32, OR7A3P, PABPC1P13,
ACTR3BP6, RP5-967N21.2, CTD-3222D19.2, CTB-60E11.12, MTND1P26, RP4-551E13.2, PGBP, CCT8L1P, UBE2DNL, RP11-111G20.3, OR10T2, RP11-540D14.8, COL6A4P2, RP11-98P2.1, MARK2P15, AC073850.6, KRT18P50, H2BP2, CCR12P, SNRPGP1, RP13-177J6.3, FTLP18, MSGN1, RP11-810P12.6, RP11-164N20.2,
RP4-657M3.2, FAT1P1, MTND2P3, OR4A41P, RP1-90J4.2, RPL12P45, AC023347.2, ITPKB, OR5K4, IGLL3P, KCNJ9, LRRC45, CTD-2151A2.3, PLA2G12AP2, AC097499.2, TBC1D16, RP11-434D2.8, AC009969.1, GSTA6P, RP11-359P18.8, RP11-137P24.5, RP11-12D5.2, GXYLT1P2, RP11-97F8.1, RP11-338C15.2,
BMP15, FECHP1, OR4C10P, RP11-583F24.4, FRG2GP, TEKTIP1, PNLIPRP2, OR52P2P, KB-226F1.5, RP1-203C2.4, RP11-281P11.1, FLYWCH1P1, RP11-61G24.1, CH17-13I23.2, OR4N2, TRGV9, OR4A10P, C2CD4B, AC087499.7, ADAM21P1, RPL7P3, SDR42E1P5, AC005779.2, FAM201B, OR52B1P,
MTND1P6, RP11-691F15.1, OR9I3P, CST9LP1, AC127383.1, IL4, AC152010.1, MTND5P40, OR1B1, RP11-323I14__A.1, DEFB126, OR1G1, RP11-432M8.11, RP11-585F1.8, AVPR1B, RP11-460B17.1, CEACAMP4, VN1R6P, OR3A3, OR4A47, SPATA31A6, FKBP4P7, PGLYRP2, TULP3P1, C16orf90
